inositol-1,5-bisdiphosphate-2,3,4,6-tetrakisphosphate 1-diphosphatase activity
Candida parapsilosis CDC317, Gene Ontology annotations

Catalysis of the reaction: 1,5-bisdiphospho-1D-myo-inositol 2,3,4,6-tetrakisphosphate + H2O = 5-diphospho-1D-myo-inositol 1,2,3,4,6-pentakisphosphate + phosphate + H+.

Identifier: GO:0052846
Synonyms: inositol 1,5-bisdiphosphate 2,3,4,6-tetrakisphosphate 1-diphosphatase activity; inositol 1,5-bispyrophosphate 2,3,4,6-tetrakisphosphate 1-pyrophosphatase activity
Parent terms: is a inositol bisdiphosphate tetrakisphosphate diphosphatase activity
Aspect: molecular function
Evidence codes: IEA electronic annotation

Genes annotated directly (2):
- CPAR2_407110 (uncharacterized protein): enables, IEA
- AFL1 (inositol polyphosphate kinase): enables, IEA
